# spliceosomal complex

Organism: Bos taurus
Source: Gene Ontology annotations
Aspect: cellular component
Evidence codes: IBA biological aspect of ancestor; IEA electronic annotation; ISS sequence or structural similarity

Any of a series of ribonucleoprotein complexes that contain snRNA(s) and small nuclear ribonucleoproteins (snRNPs), and are formed sequentially during the spliceosomal splicing of one or more substrate RNAs, and which also contain the RNA substrate(s) from the initial target RNAs of splicing, the splicing intermediate RNA(s), to the final RNA products. During cis-splicing, the initial target RNA is a single, contiguous RNA transcript, whether mRNA, snoRNA, etc., and the released products are a spliced RNA and an excised intron, generally as a lariat structure. During trans-splicing, there are two initial substrate RNAs, the spliced leader RNA and a pre-mRNA.

Genes annotated directly (6):
- CTNNBL1 (catenin beta like 1): part of, IBA; IEA; ISS
- CWC15 (CWC15 spliceosome associated protein homolog): part of, IEA; ISS
- DDX41 (DEAD-box helicase 41): colocalizes with, IEA
- KHDC4 (KH domain containing 4, pre-mRNA splicing factor): colocalizes with, IEA
- SNRNP70 (small nuclear ribonucleoprotein U1 subunit 70): part of, ISS; IEA
- TFIP11 (tuftelin interacting protein 11): part of, IEA; ISS

Genes annotated directly: part of, IEA (72):
SF3B2, LOC112442676, SNRNP40, LSM7, SF3A2, SNRPD2, DDX23, PDCD7, SRSF2, SNRPB, SF1, ZMAT2, PRPF4, CIRSR, XAB2, DDX39B, LSM4, CWC25, EIF4A3, SNRNP48, WDR70, GEMIN2, SNRPF, LOC107131530, PRPF8,
WBP4, EFTUD2, SF3B3, A0A3Q1M2Z2, A0ABI0NQ32, SNRPE, API5, YJU2, A0A3Q1M0D1, LOC107132556, SF3A3, HNRNPM, ISY1, SYF2, CRNKL1, KIN, PPIL4, SF3B5, BUD13, PRPF18, BCLAF3, DHX8, SNW1, PRPF31, HNRNPA1,
CDC40, CASC3, F1ME11, DHX16, GPKOW, RBM17, SNRPA, SNRNP35, ZNF830, SNRPB2, SF3A1, PPWD1, SNRPG, RBM22, PRPF19, PTBP2, SART1, AQR, SCNM1, PLRG1, SNRPD3, NKAP

Genes annotated directly: part of, IBA; IEA (9):
- CDC5L (cell division cycle 5 like)
- MAGOHB (mago homolog B, exon junction complex subunit)
- SRRM1 (serine and arginine repetitive matrix 1)
- DHX38 (DEAH-box helicase 38)
- CACTIN (cactin, spliceosome C complex subunit)
- SNIP1 (Smad nuclear interacting protein 1)
- MAGOH (mago homolog, exon junction complex subunit)
- SNRNP200 (small nuclear ribonucleoprotein U5 subunit 200)
- FAM32A (family with sequence similarity 32 member A)

Genes annotated directly: part of, IBA (9):
- BUD31 (BUD31 homolog)
- DNAJC17 (DnaJ heat shock protein family (Hsp40) member C17)
- DQX1 (DEAQ-box RNA dependent ATPase 1)
- NUCLEOLIN (nucleolin multifunctional protein)
- RBMXL2 (RBMX like 2)
- SLU7 (SLU7 homolog, splicing factor)
- TRA2B (transformer 2 beta homolog)
- U2AF1 (U2 small nuclear RNA auxiliary factor 1)
- U2AF1L4 (U2 small nuclear RNA auxiliary factor 1 like 4)

Further genes annotated to more specific terms (64):
- PRPF38B (pre-mRNA processing factor 38B)
- RNPC3 (RNA binding region (RNP1, RRM) containing 3)
- ESS2 (ess-2 splicing factor homolog)
- RBM48 (RNA binding motif protein 48)
- LOC100848353 (heterogeneous nuclear ribonucleoprotein A1-like)
- G5E5I0
- LOC785761 (heterogeneous nuclear ribonucleoprotein A1)
- A0A3Q1MD54
- LOC781499 (heterogeneous nuclear ribonucleoprotein A3-like)
- PRPF6 (pre-mRNA processing factor 6)
- PRPF38A (pre-mRNA processing factor 38A)
- PPIL3 (peptidylprolyl isomerase like 3)
- SDE2 (SDE2 telomere maintenance homolog)
- RNF113A (ring finger protein 113A)
- RALY (RALY heterogeneous nuclear ribonucleoprotein)
- HNRNPH1 (heterogeneous nuclear ribonucleoprotein H1)
- HNRNPA2B1 (heterogeneous nuclear ribonucleoprotein A2/B1)
- LSM5 (LSM5 homolog, U6 small nuclear RNA and mRNA degradation associated)
- PRPF40A (pre-mRNA processing factor 40 homolog A)
- PNN (pinin, desmosome associated protein)
- DDX5 (DEAD-box helicase 5)
- SYNCRIP (synaptotagmin binding cytoplasmic RNA interacting protein)
- A0A3Q1M5G4
- SNRNP25 (small nuclear ribonucleoprotein U11/U12 subunit 25)
- RBM8A (RNA binding motif protein 8A)
- ZCRB1 (zinc finger CCHC-type and RNA binding motif containing 1)
- CENATAC (centrosomal AT-AC splicing factor)
- MTREX (Mtr4 exosome RNA helicase)
- LUC7L3 (LUC7 like 3 pre-mRNA splicing factor)
- HNRNPR (heterogeneous nuclear ribonucleoprotein R)
- SMU1 (SMU1 DNA replication regulator and spliceosomal factor)
- RBMX2 (RNA binding motif protein X-linked 2)
- SNRPC (small nuclear ribonucleoprotein polypeptide C)
- MFAP1 (microfibril associated protein 1)
- PAAF1 (proteasomal ATPase associated factor 1)
- ZMAT5 (zinc finger matrin-type 5)
- CWC22 (CWC22 spliceosome associated protein homolog)
- RBM44 (RNA binding motif protein 44)
- PABPC1 (poly(A) binding protein cytoplasmic 1)
- A0A3Q1LJJ1
- HTATSF1 (HIV-1 Tat specific factor 1)
- A0A3Q1LQK3
- SF3B4 (splicing factor 3b subunit 4)
- ZCCHC8 (zinc finger CCHC-type containing 8)
- DHX35 (DEAH-box helicase 35)
- YJU2B (YJU2 splicing factor homolog B)
- LOC614922 (heterogeneous nuclear ribonucleoprotein A1-like)
- CWF19L2 (CWF19 like cell cycle control factor 2)
- CWF19L1 (CWF19 like cell cycle control factor 1)
- SF3B1 (splicing factor 3b subunit 1)
- LSM8 (LSM8 homolog, U6 small nuclear RNA associated)
- LOC112445002 (HIV Tat-specific factor 1)
- CWC27 (CWC27 spliceosome associated cyclophilin)
- SNRPD1 (small nuclear ribonucleoprotein D1 polypeptide)
- PPIE (peptidylprolyl isomerase E)
- LOC538435 (heterogeneous nuclear ribonucleoproteins A2/B1)
- LSM3 (LSM3 homolog, U6 small nuclear RNA and mRNA degradation associated)
- LUC7L (LUC7 like)
- SNRPN (small nuclear ribonucleoprotein polypeptide N)
- F1N235
- ARMC7 (armadillo repeat containing 7)
- SNU13 (small nuclear ribonucleoprotein 13)
- CRIPT (CXXC repeat containing interactor of PDZ3 domain)
- PPIL1 (peptidylprolyl isomerase like 1)

Identifier: GO:0005681
Synonyms: spliceosome complex
Parent terms: is a nuclear protein-containing complex; is a ribonucleoprotein complex
Child terms with annotated genes: U2-type spliceosomal complex (79); U12-type spliceosomal complex (38); supraspliceosomal complex (1); prespliceosome (13); precatalytic spliceosome (51); catalytic step 1 spliceosome (42); catalytic step 2 spliceosome (86); post-mRNA release spliceosomal complex (22); post-spliceosomal complex (23)
